Gene list: amplitude
Species: Homo sapiens
Database: Harmonizome dataset GeneRIF Biological Term Annotations
Set type: biological term
Association: gene-biological term associations from literature-supported statements describing functions of genes
Measurement: association by literature curation

Genes (86):
CD40LG, KCNQ2, ORAI3, RS1, IGF1, ORAI1, PRNP, CLASP1, IGF1R, TRPC1, ANGPT1, GHRL, SELP, APOE, KCNQ3, MAPK3, SCN1B, PNLIP, LRRK2, YWHAE, AKT1, KCNE1, FOXP3, SCN5A, TRPC4,
LHFPL5, GATA1, PER3, KCNMB2, SOD1, PDE2A, FMR1, NTN1, AFP, RAF1, BRAP, SYK, DPP6, KCND2, STIM1, BDNF, SLC6A4, KCNH2, DIAPH1, GH1, TRPM7, HCRT, RHOD, SCN4A, APP,
LEP, DRD4, FHL2, USP15, KCNA5, CLASP2, RP2, ORAI2, INSR, ESPN, CGA, STIM2, NYX, COMT, KCNE2, PRMT5, HCN4, P2RX4, CHRNA4, KCNQ1, P2RX1, ABCB1, ADRB1, PRRT2, HSF1,
MAPK1, PTGS1, TRPM8, ZAP70, SCN9A, NRG1, DRD2, RPGR, HCN1, FCGR2A, CACNA1A
